Pathway: G protein mediated signaling pathway via Galphaq family
Species: Rattus norvegicus
Database: Rat Genome Database Pathway Ontology annotations
Description: Based on sequence similarity, the Galpha genes have been grouped into four classes. Exchange of GDP to GTP promoted through binding to receptors dissociates the heterotrimeric Galpha/beta/gamma complex. GTP-bound Galpha can then interact with downstream effectors. Lipid modification of Galpha regulates membrane localization and interactions with specific effectors.
Identifier: PW:0000229
Parent terms: is a heterotrimeric G protein mediated signaling pathway
Evidence codes: IDA direct assay; IMP mutant phenotype; ISO sequence orthology; ISS sequence or structural similarity; TAS traceable author statement

Genes annotated directly (33):
- Adra1a (adrenoceptor alpha 1A): ISS PMID:11454900
- Adra1b (adrenoceptor alpha 1B): ISS PMID:11454900
- Adra1d (adrenoceptor alpha 1D): ISS PMID:11454900
- Agtr1a (angiotensin II receptor, type 1a): IMP PMID:11906170; IMP PMID:12446719
- Avpr1a (arginine vasopressin receptor 1A): ISO PMID:14624682
- Avpr1b (arginine vasopressin receptor 1B): IDA PMID:19047484; ISO PMID:14624682
- Bdkrb1 (bradykinin receptor B1): ISO PMID:16177542
- Bdkrb2 (bradykinin receptor B2): ISO PMID:16177542
- Casr (calcium-sensing receptor): IMP PMID:12239094; IMP PMID:22192592
- Chrm1 (cholinergic receptor, muscarinic 1): ISO PMID:23841840
- Chrm3 (cholinergic receptor, muscarinic 3): ISO PMID:23841840
- Chrm5 (cholinergic receptor, muscarinic 5): ISO PMID:23841840
- Drd1 (dopamine receptor D1): ISO PMID:25671228
- Drd2 (dopamine receptor D2): ISO PMID:25671228
- Drd5 (dopamine receptor D5): ISO PMID:25671228
- Ghsr (growth hormone secretagogue receptor): TAS PMID:15788704
- Gna11 (G protein subunit alpha 11): ISO PMID:11395409; ISO PMID:14624682; ISO PMID:23759942
- Gna14 (G protein subunit alpha 14): ISO PMID:11395409; ISO PMID:23759942
- Gna15 (G protein subunit alpha 15): IMP PMID:9685675; ISO PMID:11395409
- Gnaq (G protein subunit alpha q): IMP PMID:12890892; ISO PMID:11395409; ISO PMID:14624682; 1 more
- Hcrtr1 (hypocretin receptor 1): IDA PMID:12890892
- Hcrtr2 (hypocretin receptor 2): IDA PMID:12890892
- Lpar1 (lysophosphatidic acid receptor 1): IMP PMID:16504475
- Lpar3 (lysophosphatidic acid receptor 3): IMP PMID:16504475
- Oxtr (oxytocin receptor): IMP PMID:9575824; ISO PMID:14624682
- Plcb1 (phospholipase C beta 1): ISO PMID:11395409
- Plcb2 (phospholipase C, beta 2): ISO PMID:11395409
- Plcb3 (phospholipase C beta 3): ISO PMID:11395409
- Plcb4 (phospholipase C, beta 4): ISO PMID:11395409
- Pth1r (parathyroid hormone 1 receptor): IDA PMID:9054374; ISO PMID:19395963; ISO PMID:21777186
- Rgs2 (regulator of G-protein signaling 2): ISO PMID:12239094; ISO PMID:12588881
- Rgs4 (regulator of G-protein signaling 4): ISO PMID:12239094
- Rgs5 (regulator of G-protein signaling 5): ISO PMID:21393447
